Organism: Mus musculus
Source: Gene Ontology annotations
Aspect: biological process
Evidence codes: IDA direct assay; IEA electronic annotation; IMP mutant phenotype; ISO sequence orthology; ISS sequence or structural similarity

Genes annotated directly (7):
- Plcd1 (phospholipase C, delta 1): involved in, ISO
- Lhcgr (luteinizing hormone/choriogonadotropin receptor): involved in, IDA PMID:10493819
- Pou1f1 (POU domain, class 1, transcription factor 1): acts upstream of or within, IMP (positively regulates inositol trisphosphate biosynthetic process) PMID:11371619
- Gper1 (G protein-coupled estrogen receptor 1): involved in, ISS; IEA; ISO
- P2ry6 (pyrimidinergic receptor P2Y, G-protein coupled, 6): involved in, IEA; ISO
- P2ry1 (purinergic receptor P2Y, G-protein coupled 1): involved in, ISO; IEA
- Myh9 (myosin, heavy polypeptide 9, non-muscle): involved in, ISO

GO term: positive regulation of inositol trisphosphate biosynthetic process
Any process that activates or increases the frequency, rate or extent of the chemical reactions and pathways resulting in the formation of inositol trisphosphate.
Identifier: GO:0032962
Synonyms: positive regulation of inositol trisphosphate anabolism; positive regulation of inositol trisphosphate biosynthesis; positive regulation of inositol trisphosphate formation; positive regulation of inositol trisphosphate synthesis; positive regulation of IP3 biosynthesis; positive regulation of IP3 biosynthetic process
Parent terms: is a regulation of inositol trisphosphate biosynthetic process; is a positive regulation of inositol phosphate biosynthetic process
Regulates: positively regulates inositol trisphosphate biosynthetic process
